Compounds and their targets, Probes & Drugs
Organism: Homo sapiens

BETACETYLMETHADOL: OPRD1 (biochemical pActivity 7.08); OPRK1 (biochemical pActivity 7.08); OPRM1 (biochemical pActivity 7.08)
NALORPHINE: OPRD1 (biochemical pActivity 7.09); OPRM1 (biochemical pActivity 8.92); OPRK1 (biochemical pActivity 9.03)
PD091925: OPRD1 (biochemical pActivity 7.1)
H-Cpa-c[pen-Gly-Phe-pen]OH: OPRD1 (biochemical pActivity 7.11)
PD039736: OPRD1 (biochemical pActivity 7.11); OPRK1 (biochemical pActivity 7.24); OPRM1 (biochemical pActivity 10.7)
CYPRODIME: OPRD1 (biochemical pActivity 7.21; cellular pActivity 5.96); OPRK1 (biochemical pActivity 6.97; cellular pActivity 6.93); OPRM1 (biochemical pActivity 7.97; cellular pActivity 7.69)
PD091465: OPRD1 (biochemical pActivity 7.25)
PD092494: OPRD1 (biochemical pActivity 7.28); OPRK1 (biochemical pActivity 6.64); OPRM1 (biochemical pActivity 7.13)
KISS1-305: OPRD1 (biochemical pActivity 7.32); KISS1R (agonist; biochemical pActivity 10.02; cellular pActivity 9.57)
H-Aba-ala-Gly-Phe-leu-OH: OPRD1 (biochemical pActivity 7.41); OPRM1 (biochemical pActivity 5.92)
PD092490: OPRD1 (biochemical pActivity 7.41); OPRM1 (biochemical pActivity 7.64); OPRK1 (biochemical pActivity 6.26)
H-Apa-ala-Gly-Phe-leu-OH: OPRD1 (biochemical pActivity 7.42); OPRM1 (biochemical pActivity 5.85)
CYT-1010: OPRD1 (biochemical pActivity 7.42); OPRM1 (biochemical pActivity 9.6); OPRK1 (biochemical pActivity 6.61)
PD091903: OPRD1 (biochemical pActivity 7.43)
Tyr-Pro-Phe-Phe-OCH3: OPRD1 (biochemical pActivity 7.43); OPRM1 (biochemical pActivity 8.04)
PD091919: OPRD1 (biochemical pActivity 7.44)
PD071343: OPRD1 (biochemical pActivity 7.46; cellular pActivity 7.08)
[Tyr-Pro-Phe-Phe-NH-CH2-]2: OPRD1 (biochemical pActivity 7.54); OPRM1 (biochemical pActivity 5.45)
Tyr-Pro-Phe-Phe-OCH2OH: OPRD1 (biochemical pActivity 7.54); OPRM1 (biochemical pActivity 8.2)
PD091933: OPRD1 (biochemical pActivity 7.55)
Dmt-Pro-Phe-Phe-NH2: OPRD1 (biochemical pActivity 7.55; cellular pActivity 6.55); OPRK1 (biochemical pActivity 6.31; cellular pActivity 6.28); OPRM1 (biochemical pActivity 9.64; cellular pActivity 9.09)
Dmt-Pro-Phe-D-1-Nal-NH2: OPRD1 (biochemical pActivity 7.57; cellular pActivity 8.45); OPRM1 (biochemical pActivity 8.91; cellular pActivity 9.0)
PD086271: OPRD1 (biochemical pActivity 7.58; cellular pActivity 8.52); OPRM1 (biochemical pActivity 8.0; cellular pActivity 8.18); OPRK1 (biochemical pActivity 8.12)
Dcp-c[D-Cys-Gly-Phe(pNO2)-D-Cys]NH2: OPRD1 (biochemical pActivity 7.59); OPRK1 (biochemical pActivity 6.01); OPRM1 (biochemical pActivity 8.55)
PD091921: OPRD1 (biochemical pActivity 7.6); OPRM1 (biochemical pActivity 9.04); OPRK1 (biochemical pActivity 9.1)
PD091901: OPRD1 (biochemical pActivity 7.61)
AIKO-150: OPRD1 (biochemical pActivity 7.61; cellular pActivity 6.98); OPRK1 (biochemical pActivity 8.14; cellular pActivity 8.73); OPRM1 (biochemical pActivity 8.81; cellular pActivity 8.92)
MCL-448: OPRD1 (biochemical pActivity 7.64); OPRM1 (biochemical pActivity 8.85; cellular pActivity 6.96); OPRK1 (biochemical pActivity 9.21; cellular pActivity 7.48)
PD091935: OPRD1 (biochemical pActivity 7.7); OPRM1 (biochemical pActivity 9.57); OPRK1 (biochemical pActivity 9.38)
H-Aba-ser-Gly-Phe-Leu-Thr-OH: OPRD1 (biochemical pActivity 7.72); OPRM1 (biochemical pActivity 6.19)
NORBINALTORPHIMINE: OPRD1 (biochemical pActivity 7.72); OPRM1 (biochemical pActivity 8.17); OPRK1 (biochemical pActivity 10.2)
PD135900: OPRD1 (biochemical pActivity 7.75); OPRK1 (biochemical pActivity 7.75); OPRM1 (biochemical pActivity 7.75)
Antanal 1: OPRD1 (biochemical pActivity 7.76); OPRM1 (biochemical pActivity 8.62)
Dmt-Pro-Trp-D-2-Nal-NH2: OPRD1 (biochemical pActivity 7.76; cellular pActivity 7.53); OPRM1 (biochemical pActivity 8.62; cellular pActivity 7.61)
H-Tyr-D-Ala-Gly-Phe-Pro-Leu-Trp-NH-Bzl: OPRD1 (biochemical pActivity 7.77; cellular pActivity 8.0); OPRM1 (biochemical pActivity 8.52; cellular pActivity 9.19); TACR1 (cellular pActivity 7.85)
PD091931: OPRD1 (biochemical pActivity 7.8); OPRM1 (biochemical pActivity 9.89); OPRK1 (biochemical pActivity 9.35)
PD185511: OPRD1 (biochemical pActivity 7.82; cellular pActivity 8.78); OPRM1 (biochemical pActivity 7.01; cellular pActivity 8.62)
PD135907: OPRD1 (biochemical pActivity 7.85); OPRK1 (biochemical pActivity 7.85); OPRM1 (biochemical pActivity 7.85)
ICX5600128: OPRD1 (biochemical pActivity 7.88)
PD091929: OPRD1 (biochemical pActivity 7.91)
